Pathway: Taurine and Hypotaurine Metabolism
Species: Homo sapiens
Database: SMPDB, Enrichment Map gene sets
Identifier: SMP0000021

Genes (5):
- ADO (2-aminoethanethiol dioxygenase)
- CDO1 (cysteine dioxygenase type 1)
- CSAD (cysteine sulfinic acid decarboxylase)
- GAD1 (glutamate decarboxylase 1)
- GGT6 (gamma-glutamyltransferase 6)
